Organism: Xenopus tropicalis
Source: Gene Ontology annotations
Aspect: molecular function
Evidence codes: ISS sequence or structural similarity

Genes annotated directly (2):
- dvl2 (dishevelled segment polarity protein 2): enables, ISS
- fzd7 (frizzled class receptor 7): enables, ISS

GO term: syndecan binding
Binding to syndecan, an integral membrane proteoglycan (250-300 kDa) associated largely with epithelial cells.
Identifier: GO:0045545
Parent terms: is a proteoglycan binding
